GO term: heterochromatin organization
Species: Sus scrofa
Database: Gene Ontology annotations
Description: Any process that results in the specification, formation or maintenance of the physical structure of eukaryotic heterochromatin, a compact and highly condensed form of chromatin.
Identifier: GO:0070828
Synonyms: heterochromatin organisation
Parent terms: is a chromatin organization
Child terms with annotated genes: heterochromatin formation (102); heterochromatin boundary formation (1)
Aspect: biological process
Evidence codes: IBA biological aspect of ancestor; IEA electronic annotation

Genes annotated directly (6):
- HP1BP3 (heterochromatin protein 1 binding protein 3): involved in, IBA; IEA
- LOXL2 (lysyl oxidase like 2): involved in, IEA
- SETDB1 (SET domain bifurcated histone lysine methyltransferase 1): involved in, IBA
- SNAI1 (snail family transcriptional repressor 1): involved in, IEA
- SETD7 (SET domain containing 7, histone lysine methyltransferase): involved in, IBA; IEA
- SETDB2 (SET domain bifurcated histone lysine methyltransferase 2): involved in, IBA

Further genes annotated to more specific terms (101):
- TDRD5 (tudor domain containing 5)
- PIWIL1 (piwi like RNA-mediated gene silencing 1)
- SUZ12 (SUZ12 polycomb repressive complex 2 subunit)
- LMNA (lamin A/C)
- H2AC18 (H2A clustered histone 18)
- HMGA2 (high mobility group AT-hook 2)
- A0A8W4FQI9
- RSF1 (remodeling and spacing factor 1)
- H2AC21 (H2A clustered histone 21)
- SMYD5 (SMYD family member 5)
- LMNB1 (lamin B1)
- HDAC3 (histone deacetylase 3)
- H2AC6 (H2A clustered histone 6)
- ZNFX1 (zinc finger NFX1-type containing 1)
- MBD3 (methyl-CpG binding domain protein 3)
- ATRX (ATRX chromatin remodeler)
- HDAC2 (histone deacetylase 2)
- RBM15B (RNA binding motif protein 15B)
- ARB2A (ARB2 cotranscriptional regulator A)
- SIRT6 (sirtuin 6)
- H2AB2 (H2A.B variant histone 2)
- DDX4 (DEAD-box helicase 4)
- PPHLN1 (periphilin 1)
- H2AZ2 (H2A.Z variant histone 2)
- A0A5G2QN49
- KMT5A (lysine methyltransferase 5A)
- TDRD9 (tudor domain containing 9)
- H2AZ1 (H2A.Z variant histone 1)
- HAT1 (histone acetyltransferase 1)
- ZNF304 (zinc finger protein 304)
- SMARCA4 (SWI/SNF related, matrix associated, actin dependent regulator of chromatin, subfamily a, member 4)
- SMCHD1 (structural maintenance of chromosomes flexible hinge domain containing 1)
- METTL3 (methyltransferase 3, N6-adenosine-methyltransferase complex catalytic subunit)
- SIN3A (SIN3 transcription regulator family member A)
- H2AC7 (H2A clustered histone 7)
- UBR2 (ubiquitin protein ligase E3 component n-recognin 2)
- MACROH2A2 (macroH2A.2 histone)
- CBX1 (chromobox 1)
- CDYL (chromodomain Y like)
- G2E3 (G2/M-phase specific E3 ubiquitin protein ligase)
- H1-0 (H1.0 linker histone)
- NRDE2 (NRDE-2, necessary for RNA interference, domain containing)
- LOC102165761 (heterogeneous nuclear ribonucleoprotein U)
- MORC2 (MORC family CW-type zinc finger 2)
- JARID2 (jumonji and AT-rich interaction domain containing 2)
- TRIM28 (tripartite motif containing 28)
- SMARCA5 (SWI/SNF related, matrix associated, actin dependent regulator of chromatin, subfamily a, member 5)
- SMARCA1 (SWI/SNF related, matrix associated, actin dependent regulator of chromatin, subfamily a, member 1)
- SPOCD1 (SPOC domain containing 1)
- HDAC1 (histone deacetylase 1)
- TDRD3 (tudor domain containing 3)
- C6H19orf84 (chromosome 6 C19orf84 homolog)
- MBD1 (methyl-CpG binding domain protein 1)
- CENPV (centromere protein V)
- H2AJ (H2A.J histone)
- ZNF512 (zinc finger protein 512)
- H2AX (H2A.X variant histone)
- RRP8 (ribosomal RNA processing 8)
- TDRD1 (tudor domain containing 1)
- MACROH2A1 (macroH2A.1 histone)
- PPM1D (protein phosphatase, Mg2+/Mn2+ dependent 1D)
- A0A8W4F948
- SUV39H2 (SUV39H2 histone lysine methyltransferase)
- DNMT3A (DNA methyltransferase 3 alpha)
- ATF7IP (activating transcription factor 7 interacting protein)
- A0A287A1S9
- H2AC4 (H2A clustered histone 4)
- HELLS (helicase, lymphoid specific)
- H2AC25 (H2A clustered histone 25)
- DOT1L (DOT1 like histone lysine methyltransferase)
- YTHDC1 (YTH N6-methyladenosine RNA binding protein C1)
- EHMT2 (euchromatic histone lysine methyltransferase 2)
- FKBP6 (FKBP prolyl isomerase family member 6 (inactive))
- LRIF1 (ligand dependent nuclear receptor interacting factor 1)
- RB1 (RB transcriptional corepressor 1)
- RLIM (ring finger protein, LIM domain interacting)
- UHRF1 (ubiquitin like with PHD and ring finger domains 1)
- H2AL1Q (H2A.L variant histone 1Q)
- BEND3 (BEN domain containing 3)
- UBR5 (ubiquitin protein ligase E3 component n-recognin 5)
- TNRC18 (trinucleotide repeat containing 18)
- SUV39H1 (SUV39H1 histone lysine methyltransferase)
- PIWIL2 (piwi like RNA-mediated gene silencing 2)
- H2AC12 (H2A clustered histone 12)
- H2AC14 (H2A clustered histone 14)
- LOC100522163 (putative protein ARB2BP)
- A0A286ZL75
- BAHD1 (bromo adjacent homology domain containing 1)
- RIF1 (replication timing regulatory factor 1)
- SMARCAD1 (SWI/SNF-related, matrix-associated actin-dependent regulator of chromatin, subfamily a, containing DEAD/H box 1)
- DNMT1 (DNA methyltransferase 1)
- DNMT3L (DNA methyltransferase 3 like)
- SIRT2 (sirtuin 2)
- DAXX (death domain associated protein)
- MBD2 (methyl-CpG binding domain protein 2)
- MPHOSPH8 (M-phase phosphoprotein 8)
- H2AC20 (H2A clustered histone 20)
- H2AC1 (H2A clustered histone 1)
- TNP1 (transition protein 1)
- SPTY2D1 (SPT2 chromatin protein domain containing 1)
- LOC100624295 (histone H2A-Bbd type 1-like)
